microRNA set: GO0042511 positive regulation of tyrosine phosphorylation of stat1 protein
Species: Mus musculus
Database: miEAA, miRWalk GO mature

microRNAs (8):
mmu-miR-146a-5p, mmu-miR-149-5p, mmu-miR-221-3p, mmu-miR-222-3p, mmu-miR-24-3p, mmu-miR-301b-3p, mmu-miR-425-5p, mmu-miR-494-3p
